Organism: Mus musculus
Source: ChIP-Atlas target genes
Method: ChIP-seq peaks within 1 kb of the transcription start site, averaged over public experiments; at most 1,000 genes are listed

Genes ranked by mean peak score (338):
Gramd1a, Smg9, Sirt6, Ccdc124, Kifap3, Ccdc71, Mpp7, Thumpd2, Fzd1, Arhgef16, Tnrc18, 1700008O03Rik, Mrfap1, Mlf1, Znrf4, Padi4, Ddx17, 1700018B08Rik, Pnpla6, Ly6g6f, Gdf15, Atp6v0e, Ptdss1, Mterf3, Frg1,
Klhl41, Pola2, Abca7, Polr3e, Amn, Prm1, Syne3, Eps15l1, Smurf1, Irf9, Fzd2, Zfp658, Rnf182, Yju2b, Gpr137, Bad, Mlxipl, Ireb2, Sall1, Pheta2, Kcnc3, Rasal1, Hnrnpa2b1, Cbx3, Yipf3,
Polr1c, Dyrk1a, Tmem40, Dock6, Nars1, Myl2, Slc39a10, Zglp1, Oasl1, Gsx2, Crebzf, Cisd3, Aldh18a1, Carhsp1, Mvp, Asmt, Rfwd3, Zyg11a, Ift122, Kcng1, 2200002D01Rik, Vipas39, Ahsa1, Gfod2, Rfc5,
Katnal1, Lingo3, Sfxn2, Arl3, Ppil3, Ubxn11, Tfe3, Armh2, Zpr1, Plin3, Adgrg1, Ttll12, Plekhb1, Dpy30, Fads1, Fbxo24, Acer1, Dagla, Stk11, Ylpm1, Pou5f1, Ssbp2, Rhbdf1, Smbd1, Abraxas2,
Supt6, Sdf2, Msc, Supt5, Smarcd1, Fbxo47, Hecw1, Cdc50b, Vmn1r149, Vmn1r101, Zfp661, Mrps5, Gde1, Lrpap1, Naa30, Rnps1, Plbd1, Capn1, Tmem200b, Rc3h1, Dnpep, Zbtb47, Itpr1, Usp49, Psmb6,
Gadd45gip1, Tor1aip2, Ano6, Igsf3, Klhdc2, Cnnm2, Ddx19a, Bbc3, Nipsnap1, Dram1, Epc2, Smg5, Rps11, Eva1b, Ppp6r2, Rpl14, Haus4, Slc25a25, Perp, Fbxl16, Cenps, Padi1, Srp19, Thyn1, Cldn3,
Acad8, Atpaf1, 2510009E07Rik, Thap7, Zfp493, Ocel1, Kcnip3, Gm5901, Zswim3, Acot8, Arf1, Maff, Nup160, Zfp335, Plekha7, Kctd1, Gpx8, Sh3gl1, Aarsd1, Ddx55, Mtrr, Fastkd3, Dennd2c, Lrp8, Homer1,
Tmem41b, Slc25a20, Ndufv1, E4f1, Homer3, Chadl, Rpl37a, Chkb, Lrrc20, Hspa12a, Ppil2, Creb3l3, Rac2, Hrct1, Rnf38, Hdgf, Cplane1, Atp5mf, Usp35, Kctd21, Or13d1, Fnip2, Tecr, Abcb6, Zfp710,
Exosc4, Akirin2, Acmsd, Prpf40b, Rnf123, Trerf1, Rpp38, C1qtnf3, Rdm1, Sympk, Tmem132c, Ak1, Cdk7, Camkv, Mthfsd, Cc2d1a, Brme1, Tspan9, Rps29, Rhof, Map4k5, Atl1, Eml2, Ackr3, Zmynd15,
Tax1bp1, Snx31, Zfp874a, Mpnd, Pfas, A630095N17Rik, Spp1, Frrs1, Clvs1, Bccip, Gmeb1, Dcp2, Ambra1, Afap1l2, Tmco4, Bkgd, Fanci, Ccdc63, Vmn1r213, Luc7l2, Ankle2, Adgrg5, Il3ra, Cyp2t4, Rida,
Pop1, B230219D22Rik, Chd9, Tmem132b, Srebf1, Pus1, Aen, Rgs19, Pelp1, Nme4, Oas1g, Kcnn1, Ctdsp2, Gnb3, Btbd2, Rps21, Cpt1a, Ttc38, Nxph3, Atp9a, Sptbn4, Pds5b, Rab35, Tmem177, Spring1,
Rnft2, Moxd1, Acin1, Zfp341, 9430015G10Rik, Efemp2, Safb2, Safb, Rab31, H2az1, Pdcd10, N4bp3, Arhgef1, Gabarap, Fh1, Cln6, Tmem130, Snapc1, Cald1, Tfpt, Prpf31, Ppp1r15a, Plekha4, Fuca1, Birc3,
Sumf2, Slx4ip, Ptp4a3, Mkks, Ric1, Eri1, Psd, Fbxl15, Uck1, Ddx27, Akt2, Csf2ra, Bcl9l, Dcp1a, B3gnt3, Glmp, Tmed2, Get1, Amph, Pcx, Abl2, Sfi1, Ulk2, Proser3, Hspb6,
Ubap1, Gas2l1, Dppa3, Cryl1, Col13a1, Ddx39a, Mtfp1, Egfl7, Abhd17a, Parp12, Gsr, Fam222b, Alpk3

Factor: Mllt10 (myeloid/lymphoid or mixed-lineage leukemia; translocated to, 10)
